Organism: Homo sapiens
Source: Enrichr library Rummagene signatures
Set type: gene sets mined from supplementary tables of open-access papers
Resource: https://rummagene.com/

Labelled up (20):
- ADH1C (alcohol dehydrogenase 1C (class I), gamma polypeptide)
- MAP1A (microtubule associated protein 1A)
- AKR1B1 (aldo-keto reductase family 1 member B)
- TRAF7 (TNF receptor associated factor 7)
- SLC40A1 (solute carrier family 40 member 1)
- CHI3L1 (chitinase 3 like 1)
- EIF2AK3 (eukaryotic translation initiation factor 2 alpha kinase 3)
- XPO1 (exportin 1)
- C3 (complement C3)
- PLA2G12A (phospholipase A2 group XIIA)
- CADM1 (cell adhesion molecule 1)
- TRAK1 (trafficking kinesin protein 1)
- AXL (AXL receptor tyrosine kinase)
- ADH1B (alcohol dehydrogenase 1B (class I), beta polypeptide)
- CA2 (carbonic anhydrase 2)
- CDK5RAP2 (CDK5 regulatory subunit associated protein 2)
- KIF3B (kinesin family member 3B)
- ADH1A (alcohol dehydrogenase 1A (class I), alpha polypeptide)
- AUTS2 (activator of transcription and developmental regulator AUTS2)
- IGFBP3 (insulin like growth factor binding protein 3)

Gene set: PMC9538974-JCB 202111137 TableS3.xlsx-AD16 EX527 Up Genes GO BP-Unnamed 120
Study: PMC9538974
